Organism: Homo sapiens
Source: Harmonizome dataset Tabula Sapiens Gene-Cell Associations
Set type: cell type
Association: gene-cell type associations by differential expression of gene across cell types
Measurement: gene expression by RNA-seq

Genes (100):
- PRPS2 (phosphoribosyl pyrophosphate synthetase 2)
- ENO3 (enolase 3)
- JCHAIN (joining chain of multimeric IgA and IgM)
- LAMP3 (lysosome associated membrane protein 3)
- JSRP1 (junctional sarcoplasmic reticulum protein 1)
- TXNDC5 (thioredoxin domain containing 5)
- EEF1A2 (eukaryotic translation elongation factor 1 alpha 2)
- CSTB (cystatin B)
- SLC25A4 (solute carrier family 25 member 4)
- GATM (glycine amidinotransferase)
- TMEM38A (transmembrane protein 38A)
- LAPTM4B (lysosomal protein transmembrane 4 beta)
- ACP5 (acid phosphatase 5, tartrate resistant)
- MLLT11 (MLLT11 transcription factor 7 cofactor)
- CRYAB (crystallin alpha B)
- GSTM3 (glutathione S-transferase mu 3)
- DOK4 (docking protein 4)
- EMC10 (ER membrane protein complex subunit 10)
- PFKP (phosphofructokinase, platelet)
- AKR1B1 (aldo-keto reductase family 1 member B)
- FILIP1 (filamin A interacting protein 1)
- ERN1 (endoplasmic reticulum to nucleus signaling 1)
- ALDH1B1 (aldehyde dehydrogenase 1 family member B1)
- ABCG2 (ATP binding cassette subfamily G member 2 (JR blood group))
- STRIP2 (striatin interacting protein 2)
- NEFM (neurofilament medium chain)
- PLN (phospholamban)
- GCHFR (GTP cyclohydrolase I feedback regulator)
- PPP1R12B (protein phosphatase 1 regulatory subunit 12B)
- SNTA1 (syntrophin alpha 1)
- ISYNA1 (inositol-3-phosphate synthase 1)
- PSAT1 (phosphoserine aminotransferase 1)
- FDX1 (ferredoxin 1)
- WNT5B (Wnt family member 5B)
- CSF3 (colony stimulating factor 3)
- SERPINE1 (serpin family E member 1)
- DGKI (diacylglycerol kinase iota)
- MDH1 (malate dehydrogenase 1)
- SERPINC1 (serpin family C member 1)
- VSTM2L (V-set and transmembrane domain containing 2 like)
- SYNGR3 (synaptogyrin 3)
- MUC1 (mucin 1, cell surface associated)
- MMP1 (matrix metallopeptidase 1)
- MZB1 (marginal zone B and B1 cell specific protein)
- MUC12 (mucin 12, cell surface associated)
- RAMP1 (receptor activity modifying protein 1)
- DENND5B (DENN domain containing 5B)
- TMEM158 (transmembrane protein 158)
- MYH11 (myosin heavy chain 11)
- SLC27A2 (solute carrier family 27 member 2)
- TNFAIP6 (TNF alpha induced protein 6)
- PDLIM5 (PDZ and LIM domain 5)
- CEND1 (cell cycle exit and neuronal differentiation 1)
- SHMT1 (serine hydroxymethyltransferase 1)
- BDH2 (3-hydroxybutyrate dehydrogenase 2)
- CXCL1 (C-X-C motif chemokine ligand 1)
- SPINK2 (serine peptidase inhibitor Kazal type 2)
- QPRT (quinolinate phosphoribosyltransferase)
- TPM2 (tropomyosin 2)
- FTL (ferritin light chain)
- MFAP3L (microfibril associated protein 3 like)
- IFI6 (interferon alpha inducible protein 6)
- ACTA2 (actin alpha 2, smooth muscle)
- FASN (fatty acid synthase)
- TESC (tescalcin)
- TMEM163 (transmembrane protein 163)
- MYL9 (myosin light chain 9)
- APOE (apolipoprotein E)
- SUCLG1 (succinate-CoA ligase GDP/ADP-forming subunit alpha)
- DUSP4 (dual specificity phosphatase 4)
- FAM167A (family with sequence similarity 167 member A)
- TRIM24 (tripartite motif containing 24)
- LACTB2 (lactamase beta 2)
- CADM1 (cell adhesion molecule 1)
- TPMT (thiopurine S-methyltransferase)
- PGM1 (phosphoglucomutase 1)
- CHCHD10 (coiled-coil-helix-coiled-coil-helix domain containing 10)
- LAMP5 (lysosome associated membrane protein 5)
- SVIL (supervillin)
- BNIP3 (BCL2 interacting protein 3)
- BMP8B (bone morphogenetic protein 8b)
- ELP5 (elongator acetyltransferase complex subunit 5)
- TTC38 (tetratricopeptide repeat domain 38)
- SORBS2 (sorbin and SH3 domain containing 2)
- GAMT (guanidinoacetate N-methyltransferase)
- USP28 (ubiquitin specific peptidase 28)
- CHEK1 (checkpoint kinase 1)
- MYOCD (myocardin)
- XRCC4 (X-ray repair cross complementing 4)
- USP2 (ubiquitin specific peptidase 2)
- CTSH (cathepsin H)
- CFL2 (cofilin 2)
- ANXA4 (annexin A4)
- PPP1R16A (protein phosphatase 1 regulatory subunit 16A)
- DENND2C (DENN domain containing 2C)
- ARID3A (AT-rich interaction domain 3A)
- MAGEF1 (MAGE family member F1)
- PEPD (peptidase D)
- ATP2A2 (ATPase sarcoplasmic/endoplasmic reticulum Ca2+ transporting 2)
- MAGED1 (MAGE family member D1)

Gene set: Skin-plasma cell
plasma cell from skin associated with CL_0000786 (Tabula Sapiens)
